Set: Midline group of the dorsal thalamus
Species: Mus musculus
Database: Enrichr library Allen Brain Atlas
Set type: genes expressed above or below the brain average in a brain structure
Resource: http://www.brain-map.org/

Up-regulated or higher (301):
Slc25a13, Sox2, Gpc1, Ccdc180, Mzf1, Piwil4, Eml3, Ints8, Sh3d19, Dync1li1, Ca9, Traip, Zmat4, Tecta, Cnn2, Prkg2, Fah, Rbfox1, Ripor2, Chrna9, Gabrg3, Gckr, Cacnb2, Apoa5, Fam161a,
Col12a1, Epm2aip1, Gdpd2, Tdrd7, Fanci, Sdc2, Myd88, Lamc3, Gjd4, Chrnb2, Ctnnbip1, Slc23a2, Prkcq, Nsfl1c, Tm4sf20, Necab1, Thbs2, Tbk1, Slc39a12, Scn3a, Shisa9, Erp44, Inpp4b, Ero1b, Clec1b,
Laptm5, Mgat5b, L1cam, Socs6, Mcub, Tox3, Dkk2, Hrh3, Fzd7, Plxdc2, Grm2, Spata18, Tcf7l2, Gsx1, Terf2, Insrr, Sub1, Ppil6, Prox1, Zfp804a, Pappa2, Ntrk1, Kcnip4, Amigo2, Cacng4,
Ybey, Ccdc136, Lefty2, Grm1, Retreg1, Eef1d, Polk, Adgrd1, Gstm2, Lingo1, Fasn, Zfhx3, Rgma, CLEC18B, Gpx3, Pcsk2, Insl6, Ddah1, Slc17a6, Fcgr2b, Cdhr4, Prkch, C11ORF88, C1ORF54, Pmvk,
Cbln4, Stx3, Lrrc23, Rgs16, Gbx1, Snx6, Stard6, Flnb, Kcnj12, Slc7a11, Vav2, Odad2, Chrna3, Clmn, ZNF384, Oxr1, Dnali1, Avp, Kcnmb1, Snupn, Wdr6, Gbx2, Tln2, Calb1, Kif9,
Irag1, Lef1, Slc5a9, Qpctl, Rest, Ecel1, C1ORF189, Lrrc36, Man2b2, Tmem41a, Mthfr, Snx33, Samd5, Sntb1, Enkur, Ptpn3, Zfp57, Axin2, Xylt2, Rims3, Snx31, Nxph1, Slc17a8, Ntng1, Maoa,
Vangl1, Gstk1, Ilk, Gpr153, Npr1, C17ORF80, Rasl11a, Idh2, Maob, Akr7a5, Ctnnb1, Gabra4, Foxj1, Slc29a1, Calb2, Dlgap5, St3gal4, Tspan33, Rreb1, Avpi1, Oprd1, Cdh2, Tmem176b, Adgra1, Il4ra,
Vwa3a, P2ry1, Ascl1, Krt71, Gpr151, Ttll8, Inpp5a, Mapk15, Arhgap6, Snx29, Fign, Ring1, Rarres2, Dpysl5, Npbwr1, Oprm1, Ap2a2, Creg1, Rdh14, Sh3kbp1, Cnmd, Gpr4, Cyld, Plekhg1, Galr1,
Kif6, Gss, Galnt5, Id4, Trps1, Ibsp, C14ORF39, Tmem150c, Zdhhc22, Syt10, Fut7, Slitrk6, C1ORF95, Ak7, Odf1, Rora, Atp10a, Gja1, Ucn3, Shisal1, Hjv, Acsl3, Fem1c, Srgap1, Shc1,
Grin2d, C15ORF26, Atad5, Npb, Morn4, Frmpd2, Cacna1g, Ano1, Postn, Mrps28, Magel2, C9ORF135, Crb1, Rims2, Myo7a, Fam20a, Lbx1, Ptpn4, Pakap, Mef2a, Spag16, Agfg1, Ptp4a3, Timp3, Chst10,
Dync2h1, Pdp1, Ankrd6, Wfikkn2, Igfbp5, Kcnc2, Amotl1, Tekt1, Zic1, Adra2b, Cntn4, Lrrtm2, Dop1a, C9ORF142, Grid2ip, Cit, Zfp423, Prkcd, Rsbn1l, C9ORF117, C1ORF192, Nid2, Tspan4, Rorb, Cyth2,
Pglyrp3, Nkd1, Rcn1, Clu, Epha1, Camk2d, Lrfn5, Ramp3, Tox, Tnnt1, Rab3c, Spcs2, Atp11a, Arvcf, Col15a1, Tmem236, Cntnap3, Oxt, Hoxb8, Lrrc3b, Gtf2ird1, Musk, Igfbp7, Ly96, Irx4,
Lrtm2

Down-regulated or lower (300):
Best2, Pyroxd1, Slc45a3, Glis2, Gphn, Mrps35, Cbr3, Zc3hc1, Adra1a, Pdzk1ip1, Psmd9, Gdf7, Zbtb25, C1qbp, Impa2, Nudt9, Shroom2, Cmtm3, Cdkn2d, Plekho1, Samd4b, Sigmar1, Pgap6, Slc19a2, Tyw3,
Slc28a2, Sftpd, Edn3, Slc26a6, Wdr73, Hemk2, Cd22, Cd8a, Zfp217, Nsl1, Nufip2, Hlcs, Csrnp1, Dmgdh, Pnpla7, Kcnab3, Arl6ip4, Micu1, Mre11a, Tmem135, Poldip2, Fanca, Manea, Afdn, Tomm70a,
Siglece, Tmem101, Ndufa8, Syap1, Phlda2, Mc1r, Dele1, Smarcc1, TCTE3, Slc16a14, Smcr8, Dnajb14, Atp8b3, Samd15, Ttc23, Csnk1d, Cox16, Ap4b1, Slc7a14, Wdr70, Rxrb, L3mbtl4, KIAA1522, Lrrn4cl, Ldlrap1,
Phospho1, Bcl7b, Nmrk1, Zik1, Tmem178, Eif2ak1, Tbp, Tmem140, Hoxd1, KIAA0586, Hyal2, Wdr18, Agtr1a, C8ORF82, St6galnac6, Mppe1, Unc5a, Tra2a, Prrg2, Zfyve9, Mapre1, Cdc45, Cenpq, Zng1, Fbxo2,
Apaf1, Mybl2, Mfsd6l, Hmox2, Ypel5, Tnfrsf12a, Cpn2, Svip, Scamp2, Kcna3, Rabep2, Htr3b, Exosc1, Kcns3, Jrk, Mettl14, Asgr1, Fhl2, Egln2, Rtn2, Fut1, Cenpw, Dedd2, Gna15, Ecm1,
Dpysl4, Myb, Phtf1, Dhh, Cby2, CXORF21, Efna3, Ccr1, Tfap4, Dffa, Ghsr, Neurod2, Zfat, Ppif, Adcy3, Abhd11, Pdk3, Romo1, Irf9, Exoc8, Tfap2a, Oaz2, Adamtsl5, Pfkfb3, Sstr3,
Rax, Lysmd2, Igf2bp3, Nutf2, Rbm38, Dhx34, Hmg20b, Vps18, Nr4a2, Ube3b, Slc22a5, Tnk2, Sycn, Elmod1, C3ORF20, C8a, Aplnr, Cyth4, Melk, Adrb2, Vdr, Carns1, Slc35b2, Spata19, Yju2b,
Dcaf17, Anxa10, Apoa4, Ubxn8, Hapln1, Ikbip, Zfp24, Akt1s1, Prelid3a, Rnf19b, Ssbp2, Ms4a5, Ptgir, C8ORF33, Gpatch3, Irak1, Mapk14, Slc7a2, Sv2c, Camk2g, Evc2, Sclt1, Mtf1, Tcf23, Kcnc4,
Lgals4, Tnfaip8l2, Pomt1, Rps13, Gnaz, Rnf5, Skic3, Rbp7, Pars2, Arid4b, Def6, Sirt6, Nol8, Stn1, Zbtb48, Agmat, Lsm4, Ikzf5, Plaat3, Lifr, Pcdh7, Lefty1, Sntn, Tle6, Hes6,
Sgsh, Psmd10, Rnf157, Coq5, Dlx5, Tmem218, Mthfd2, Pnkd, C17ORF59, Fam98a, Dact2, L2hgdh, Slc6a15, Hspa14, Plk1, Dtx3l, Ush1c, Trappc1, Rundc1, Fam199x, Mlx, Dok4, Rasgef1c, Galnt11, Ccdc33,
Htra1, Ints6l, Kifc1, Slc27a2, Stard5, Ighmbp2, Chst15, Tmem134, Adcy9, Lysmd1, Ipmk, Sgca, Msrb2, Cckar, Numa1, Hibch, Ica1, Mypn, Crhr1, Shkbp1, Rara, Tmeff1, Gcgr, Mcm5, Nkiras2,
Fam89b, Eps15l1, C2cd3, Mfsd8, Fam78a, Spata21, Dpf2, Ano9, Tlx3, Nfib, Insm2, Thap12, Pxn, Mylpf, Kcna1, Mark1, Hnf1b, Supt7l, Ei24, Foxred2, Guca2b, Rnf170, Bola3, Mlec, Tmem65
